Transcription factor: SLA2 (Src like adaptor 2)
Species: Homo sapiens
Database: TFLink, small-scale evidence

Targets (1):
- CD69 (CD69 molecule): inferred by curator [TRRUST]; PMID 29087512, 11696592
